ME2
Homo sapiens, Harmonizome dataset Pathway Commons Protein-Protein Interactions

malic enzyme 2, NAD(+)-dependent, mitochondrial. This gene encodes a mitochondrial NAD-dependent malic enzyme, a homotetrameric protein, that catalyzes the oxidative decarboxylation of malate to pyruvate. It had previously been weakly linked to a syndrome known as Friedreich ataxia that has since been shown to be the result of mutation in a completely different gene. Certain single-nucleotide polymorphism haplotypes of this gene have been shown to increase the risk for idiopathic generalized epilepsy. Alternatively spliced transcript variants encoding different isoforms found for this gene. [provided by RefSeq, Dec 2009] (NCBI Entrez Gene Database, 4200)

Link: http://www.ncbi.nlm.nih.gov/gene/4200
Set type: interacting protein
Association: protein-protein associations from low-throughput or high-throughput protein-protein interaction data
Measurement: association by data aggregation

Genes (675):
RPS15A, NELFA, EIF3F, IK, DDX23, EXOSC5, ACOT9, SF3A1, ABCF1, MRPL16, RTRAF, SF3B3, CCT8, WNK1, AKAP1, RRS1, ILF3, MRPL43, CCAR1, DYNLL1, SPATS2L, H1-10, HSPA9, ALDH1B1, MRPS34,
ATAD3A, TFAM, TIMM21, FAM120A, PRPF19, PGD, FBL, EIF3L, POLR2A, PUSL1, MRPS35, THNSL1, SLC25A6, RPSA, MRPL41, PNPT1, MRPS7, ASF1A, ERAL1, PRKDC, USP15, TRMT6, COX4I1, SNRPC, ERLIN2,
DDX18, RPS13, HNRNPM, MRPL22, USP39, MARS1, IQGAP1, DRG1, UBC, HNRNPA0, ACADVL, RBM14, POLR3D, RPS2, MRPL51, TMLHE, RTCB, EIF4G1, RPS12, CDC42, DDX56, HNF4A, SHMT2, UTP14A, THRAP3,
NOLC1, ATP5F1B, SNRPA, U2SURP, HNRNPA1, HADHA, NUDT21, PGAM5, PTRH2, MRRF, HSPA1B, TRMT61A, CCDC86, HNRNPD, TFPI, RPS11, SNRPE, SF3B4, RPUSD4, PHB2, DDX54, SLTM, ZC3HAV1, RPL7, TOP1,
CKAP4, CHLSN, RPS18, RARS2, MRPL55, GLUD1, IMP3, NDUFV1, KHSRP, NDUFS1, CLPB, MRPL47, SRSF5, MRPS18B, MRPL1, CPT1A, MRPS10, TRMT2A, ILF2, MRPS16, H1-2, RPL15, POLR3C, RPS15, U2AF2,
XRCC5, SRSF6, PYCR3, SNRPD2, DARS1, POP1, TRMT10C, SLC25A4, OAT, PRPF8, NUCLEOLIN, RPL38, PABPN1, SLC25A10, ATIC, EIF2S2, IARS1, HNRNPU, MTFMT, CPSF6, HNRNPA2B1, SLIRP, RPL19, PSPC1, MRPL20,
LRRC47, CSTF3, PECR, MRPS5, AKAP8, EIF3D, SRSF2, SSBP1, SRSF1, NDUFAF3, BYSL, HACD3, TFB2M, GPKOW, TSR1, HNRNPLL, EEF1G, API5, STRAP, SUB1, DUS3L, RPS27, HNRNPL, POLR2B, ASPH,
NDUFA9, MRM1, EXOSC6, CDC5L, DDOST, SRSF3, RARS1, PPP1R10, ZC3H15, USP7, CAVIN1, LONP1, POLRMT, RBM17, PIP4K2A, MCM5, DDX50, RPL7A, COQ8A, LETM1, CHCHD1, EIF4E, PKP3, PMPCB, NOP53,
SF3A3, MRPL54, MRPS6, TECR, METTL17, MTPAP, HARS2, RPS10, MRPS30, XRCC6, SLC25A13, SMU1, GRPEL1, TEFM, NOC3L, CCT7, PEG10, RPS24, CPSF2, MARCKS, MYBBP1A, CCDC124, RBM26, H4C6, RPS29,
MATR3, YARS2, EPRS1, PCCB, HMGB1, RPL27A, HNRNPK, GTPBP10, RPL10, ACAD9, LSM14A, SGPL1, FARS2, GTPBP1, RPL26L1, EIF2S1, SARS2, RPL23A, FLAD1, ALDH1L2, POLR2E, SCAF4, ATP5F1D, GADD45GIP1, MRPS9,
RPS8, RPS14, SLC25A5, TMEM214, VDAC1, EIF3E, ZC3H11A, NDUFS3, EIF3G, FARP1, EIF3K, ISCA1, ZNF787, SUCLA2, AP2M1, MRPS14, DDX46, NELFE, NONO, DHX15, P4HB, RPP30, RCC1L, HDLBP, PABPC1,
FASTKD2, GEMIN5, CAVIN3, ANXA2, POP5, POLR2I, RPS7, TRIM28, DDX39B, ALDH2, RPS4Y1, POLR1A, RBM10, CCT5, NSUN2, MRPL24, SMARCC1, RPL5, MRPS22, G3BP1, PDK3, HNRNPUL2, MRPS27, SOX15, NME1,
AIFM1, AP2A1, MRPL27, HNRNPF, RPS6, MRPL13, NCAPD3, SNRPB2, DHX38, MRPL11, RPS28, PRDX5, CCT3, DDX3X, STOML2, ABCB7, RPS9, EFTUD2, GUF1, RPLP1, FN1, DAP3, MCM3, ATP5F1A, RPS3,
SND1, TARDBP, THBS1, HADHB, RPL26, DDX1, MTDH, CLPX, EIF4A1, MCCC2, LARS1, RBMX, PRDX4, SNRNP70, CPT2, PLRG1, DNAJC9, EIF2S3, NDUFS2, RPS3A, NOP56, RPL4, CIRBP, DDX6, PPP1CA,
SRSF9, MRPL32, ECH1, DHX30, ZFP91, MRPL9, MRPL17, MRPL2, LRRC59, NGRN, AFG3L2, LARP1, C1QBP, MRPL40, PUS1, FXR1, MRPL15, SNU13, MOV10, MRPS12, PYCR2, DDX27, NOA1, DBT, EHHADH,
ZFR, HNRNPAB, AARS2, KCTD12, KHDRBS1, MRPS21, SF3B2, RPL31, RPL18, KPNB1, ZC3H4, MRPS18A, MMAB, PES1, MRPL46, IMPDH2, PHB1, DDRGK1, NAT10, MRPS11, TOX4, POLD1, SFPQ, RPLP2, GRSF1,
RPL8, MTREX, HNRNPC, HDHD5, DHX9, CPSF7, RBM39, LARP4, MTIF2, RNMT, RBM42, RPS4X, GLDC, DKC1, HS2ST1, BCAS2, PRORP, UQCRC2, RPL23, U2AF1, AGK, CPSF1, EEF1B2, MRPL39, TAF15,
PTCD1, EIF3B, UQCRFS1, SLC25A3, ALYREF, VDAC3, IGF2BP1, ESF1, SERBP1, ELAVL1, CNP, FAR1, PNPLA6, RPN1, NMT1, TWNK, TSLIG3A, MAP4, DBR1, LUC7L3, ATP5MG, EEF1D, SFXN1, HKDC1, MRM3,
POLR1C, PRPF4, PEG3, MRPL50, TMEM109, FUBP1, MICU1, MRPL3, G3BP2, MMUT, HSD17B4, RPUSD3, RPS25, RBBP4, CDK2AP1, HMGB3, NME4, NELFCD, POLDIP2, LUC7L2, IGF2BP3, RPL21, SUPV3L1, NARS1, GTF3C1,
TRMT112, EIF3C, CAPRIN1, MRPS23, OXA1L, HSDL2, ETFA, PMPCA, NIPSNAP1, H1-1, MOGS, DDX47, RCC1, SRP14, MRPL37, DNAJA3, LRPPRC, MRPS26, FGFBP1, RRP12, NDUFA13, MCU, UBA52, PUS7, MCAT,
MRPS31, RPL3, TCP1, CKAP5, DDX28, ATP5PB, TARS2, SRP9, ATAD3B, PCBP1, SLC25A11, CSDE1, MALSU1, ECI1, XRN2, FUS, RBFA, PLK1, PRPF6, CCT2, RPL6, HSPD1, HK1, SLC25A18, TRUB2,
MRPL48, HEXIM2, ABT1, DDX17, RAB11A, DHRS2, HSD17B10, RBM3, MRPL14, QARS, SLC3A2, TUFM, SLC25A1, NOP14, EWSR1, AGBL1, RPS17, NPM1, RPL27, SLC25A12, HEXIM1, VARS2, PTCD3, UFL1, MRPS2,
RPS26, AIMP1, PLOD1, EML4, DAZAP1, MRPS24, CCT4, TSLIG3B, PRMT1, ARRB1, SNRNP200, EIF4H, HNRNPA3, APEX1, LUC7L, TFB1M, KPNA2, UBAP2L, GTF2I, EIF5B, NSUN4, SDHA, FEN1, SRPRA, AASS,
FUBP3, PHF5A, MRPL19, SNRPD1, ACLY, EIF3A, RPL22, DDX5, MRPL58, HMGB2, MRPL21, RPL17, PRRC2C, EIF3I, RPL35, MRPS15, TSN, CWF19L1, UQCRC1, ATP5F1C, EMG1, SNRPA1, IFI16, HNRNPR, EIF4B,
MRPL28, MTG1, MPHOSPH10, POLR1G, SRPRB, DDX55, DHX16, SART1, CCT6A, SRSF4, MRPS17, RSL1D1, FASTKD1, HNRNPDL, TUBB, MRPS25, MRPL49, HSPA8, EIF3M, IGF2BP2, IMMT, H1-5, NOC4L, PRP4K, USP10,
H3-3A, RTCA, NOP9, POLR3A, ALDH18A1, SNRPD3, DLD, MRPL12, RPS23, GRWD1, MRPL18, NELFB, POLR2C, NOP16, SF3B1, SF3B5, TUBA1C, ZCCHC3, MRPL4, PRPF3, DPY30, YME1L1, PARS2, MTRES1, RPL24,
CSNK2B, RPL32, UTP3, EXOSC4, TJP2, MRPL44, MRPL10, TUBA4A, SLC1A3, DDX21, EIF3H, ATP5PD, NME2, MARK2, HNRNPH1, NDUFS8, GNL3, SYNCRIP, KARS1, SRSF7, SSB, AIMP2, MRPS28, TJP1, SIRT7
